Organism: Homo sapiens
Source: Harmonizome dataset GeneRIF Biological Term Annotations
Set type: biological term
Association: gene-biological term associations from literature-supported statements describing functions of genes
Measurement: association by literature curation

Genes (75):
ABCA1 ACOT12 AQP1 AQP10 AQP8 B2M BCHE BHMT BST2 C1QA C1QB C1QC C1R C1S CATSPER3 CATSPER4 CD1D CENPS CRYBB2 CSNK2B CTAG1B FANCM FXYD1 G6PD GBP1
GCDH GLS HBA1 HLA-B HLA-E IL2RB KARS1 KCNH2 KCNQ2 KCNQ3 MALT1 ME1 ME3 NF1 NOL4L P4HB PAX5 PGR PSIP1 RAPH1 RIGI RXRA RYR1 RYR2 S100B
SAG SAMHD1 SLC26A5 SLC2A1 SLC6A3 SOD3 SPTB STRA13 TCF3 TLE1 TNPO3 TP53 TP63 TP73 TPSAB1 TRPC3 TSN TTR UBE2V1 UGDH UXS1 VASP VIM WT1 ZFP36

Gene list: tetramer
